5S class rRNA transcription by RNA polymerase III
Danio rerio, Gene Ontology annotations

The synthesis of 5S ribosomal RNA (rRNA), or an equivalent rRNA, from a DNA template by RNA polymerase III (Pol III), originating at a type 1 RNA polymerase III promoter.

Identifier: GO:0042791
Synonyms: 5S rRNA transcription
Parent terms: is a transcription by RNA polymerase III; is a rRNA transcription
Aspect: biological process
Evidence codes: IBA biological aspect of ancestor

Genes annotated directly (2):
- gtf3c2 (general transcription factor IIIC subunit 2): involved in, IBA
- gtf3c5 (general transcription factor IIIC subunit 5): involved in, IBA
